Organism: Mus musculus
Source: miEAA, GO Annotations indirect mature

microRNAs (11):
- mmu-miR-129-1-3p
- mmu-miR-129-2-3p
- mmu-miR-190a-5p
- mmu-miR-3064-5p
- mmu-miR-3085-3p
- mmu-miR-3087-3p
- mmu-miR-3110-5p
- mmu-miR-3470b
- mmu-miR-3474
- mmu-miR-503-5p
- mmu-miR-5125

microRNA set: RNA polymerase II general transcription initiation factor binding (GO:0001091)
